Organism: Homo sapiens
Source: miEAA, NPInter mature

microRNAs (7):
- hsa-miR-140-3p
- hsa-miR-302a-3p
- hsa-miR-3128
- hsa-miR-409-3p
- hsa-miR-4327
- hsa-miR-548g-3p
- hsa-miR-875-3p

microRNA set: ZNF382
